Organism: Homo sapiens
Source: Gene Ontology annotations
Aspect: biological process
Evidence codes: TAS traceable author statement

Genes annotated directly: involved in, TAS (5):
- ABHD10 (abhydrolase domain containing 10, depalmitoylase)
- UGT1A1 (UDP glucuronosyltransferase family 1 member A1)
- UGT1A10 (UDP glucuronosyltransferase family 1 member A10)
- UGT1A4 (UDP glucuronosyltransferase family 1 member A4)
- UGT1A6 (UDP glucuronosyltransferase family 1 member A6)

Further genes annotated to more specific terms (5):
- DCXR (dicarbonyl and L-xylulose reductase)
- XYLB (xylulokinase)
- CRYL1 (crystallin lambda 1)
- SORD (sorbitol dehydrogenase)
- AKR1A1 (aldo-keto reductase family 1 member A1)

GO term: glucuronate metabolic process
The chemical reactions and pathways involving glucuronate, any salt or ester of glucuronic acid, the uronic acid formally derived from glucose by oxidation of the hydroxymethylene group at C-6 to a carboxyl group.
Identifier: GO:0019585
Synonyms: glucuronate metabolism
Parent terms: is a monocarboxylic acid metabolic process
Child terms with annotated genes: glucuronate catabolic process (5)
